Notch Signaling
Homo sapiens, miEAA, miRPathDB WikiPathways mature

microRNAs (12):
- hsa-miR-136-3p
- hsa-miR-146a-5p
- hsa-miR-935
- hsa-miR-4274
- hsa-miR-145-5p
- hsa-miR-4641
- hsa-miR-9-3p
- hsa-miR-296-5p
- hsa-miR-34a-5p
- hsa-miR-410-3p
- hsa-miR-181a-5p
- hsa-miR-4313
